nuclear export signal receptor activity
Aspergillus nidulans FGSC A4, Gene Ontology annotations

Combining with a nuclear export signal (NES) on a cargo to be transported, to mediate transport of a the cargo through the nuclear pore, from the nuclear lumen to the cytoplasm. The cargo can be either a RNA or a protein.

Identifier: GO:0005049
Synonyms: NES receptor
Parent terms: is a nucleocytoplasmic carrier activity
Aspect: molecular function
Evidence codes: IBA biological aspect of ancestor; IEA electronic annotation

Genes annotated directly (5):
- ANIA_01401 (exportin CRM1): enables, IBA; IEA
- ANIA_03012 (karyopherin MSN5): enables, IBA; IEA
- ANIA_06591 (importin-alpha export receptor): enables, IBA; IEA
- ANIA_06734 (nuclear import receptor MTR10): enables, IBA
- ANIA_07731 (protein kapN): enables, IBA
